# synapse

Organism: Danio rerio
Source: Gene Ontology annotations
Aspect: cellular component
Further genes annotated only to more specific terms: 430
Evidence codes: IBA biological aspect of ancestor; IDA direct assay; IEA electronic annotation; ISS sequence or structural similarity

The junction between an axon of one neuron and a dendrite of another neuron, a muscle fiber or a glial cell. As the axon approaches the synapse it enlarges into a specialized structure, the presynaptic terminal bouton, which contains mitochondria and synaptic vesicles. At the tip of the terminal bouton is the presynaptic membrane; facing it, and separated from it by a minute cleft (the synaptic cleft) is a specialized area of membrane on the receiving cell, known as the postsynaptic membrane. In response to the arrival of nerve impulses, the presynaptic terminal bouton secretes molecules of neurotransmitters into the synaptic cleft. These diffuse across the cleft and transmit the signal to the postsynaptic membrane.

Genes annotated directly (2):
- dlg4b (discs large MAGUK scaffold protein 4b): located in, IDA PMID:14758365; IEA
- nog1 (noggin 1): located in, IDA PMID:24752827

Genes annotated directly: located in, IEA (162):
ache, agrn, bsna, bsnb, cacna1ab, cadps2, cadpsa, cadpsb, camkva, camkvl, cbln1, cbln12, cep89, chata, ctbp2a, ctbp2l, cyp11c1, dlg2, dlgap1a, dnm3a, doc2b, drd1a, drd2l, drd3, drd4-rs,
drd4a, drd5a, drd5b, drd7, dscama, dscamb, dscaml1, dtna, enah, farp1, gaa, gabrb1, gabrb2a, gabrb3, gabrb4, gap43, grin3a, grm2a, gsg1l, gsg1l2b, hcn1, hdc, hip1, hrh2a, htr1aa,
htr1fa, htr2cl2, htr4, htr5aa, htr6, htr7a, htr7b, htr7c, htr7d, igsf9ba, igsf9bb, il1rapl1a, il1rapl1b, il1rapl2, itsn1, itsn2a, kcnb1, kcnq3, kif1aa, kif1ab, kif1b, kpna1, lama5, lrfn1, lrfn2b,
lrfn4a, lrfn5a, lrfn5b, lrp4, magi2a, magi2b, myo5b, myo9ab, necab2, nlgn2a, nlgn4xa, nrn1a, nsmfb, olfm1a, olfm1b, olfm2a, olfm2b, olfm3b, or90b1, or90e2, pacsin1b, pcloa, pclob, phactr1, pi4k2a,
ppp1r9a, ppp1r9ala, ppp1r9alb, ppp1r9ba, ppp1r9bb, ptprda, rasgrp2, rgs8, ric3a, rimbp2a, rimbp2b, rims1a, rims1b, rims2a, rims2b, rims3, rims4, rph3aa, samd4a, scn1lab, sdk1b, sdk2a, si:ch73-278m9.1, si:dkey-175g6.2, si:dkey-247m21.3,
si:dkey-283b1.7, si:dkeyp-74b6.2, slc17a6a, slc17a6b, slc17a7b, slc17a8, slc30a2, slc8a2b, slc8a3, snap23.1, snap23.2, snap25a, snap25b, sorcs2, srgap3, srpx2, stx1a, synj1, sypa, syt10, syt3, syt6a, syt9a, taar19s, tbc1d24,
th2, tsc2, tspoap1, unc13a, unc13c, vamp3, vamp7, vwc2l, wasf1, whrna, zgc:113531, zgc:172282

Genes annotated directly: located in, ISS; IEA (11):
glra1, shisa9a, dnmbp, fzd5, shisa9b, psen1, si:ch211-51h9.6, pdzrn3b, mapk8b, sarm1, myo9aa

Genes annotated directly: is active in, IBA (63):
- cpeb4b (cytoplasmic polyadenylation element binding protein 4b)
- cpeb3 (cytoplasmic polyadenylation element binding protein 3)
- cpeb4a (cytoplasmic polyadenylation element binding protein 4a)
- kcna1a (potassium voltage-gated channel subfamily A member 1a)
- pcdh8.2 (protocadherin 8, tandem duplication 2)
- syt11b (synaptotagmin XIb)
- mxc (myxovirus (influenza virus) resistance C)
- lin7a (lin-7 cell polarity scaffold A)
- chrm3a (cholinergic receptor, muscarinic 3a)
- exoc4 (exocyst complex component 4)
- mxd (myxovirus (influenza virus) resistance D)
- git1 (GIT ArfGAP 1)
- syt11a (synaptotagmin XIa)
- si:ch211-218o21.4 (si:ch211-218o21.4)
- plcxd3 (phosphatidylinositol-specific phospholipase C, X domain containing 3)
- cntnap5a (contactin associated protein family member 5a)
- c1ql3a (complement C1q like 3a)
- hapln1a (hyaluronan and proteoglycan link protein 1a)
- cntn3a.1 (contactin 3a, tandem duplicate 1)
- cbln20 (cerebellin 20)
- mxb (myxovirus (influenza) resistance B)
- cbln11 (cerebellin 11)
- c1ql1 (complement C1q like 1)
- mxe (myxovirus (influenza virus) resistance E)
- map1aa (microtubule-associated protein 1Aa)
- dtnba (dystrobrevin, beta a)
- kcna1b (potassium voltage-gated channel subfamily A member 1b)
- itgb1a (integrin subunit beta 1a)
- cbln17 (cerebellin 17)
- cpeb1b (cytoplasmic polyadenylation element binding protein 1b)
- cnih2 (cornichon family AMPA receptor auxiliary protein 2)
- cpeb2 (cytoplasmic polyadenylation element binding protein 2)
- mxf (myxovirus (influenza virus) resistance F)
- grin1b (glutamate ionotropic receptor NMDA type subunit 1b)
- c1ql2 (complement C1q like 2)
- sntb2 (syntrophin, beta 2)
- adora1b (adenosine A1 receptor b)
- cntnap3 (contactin associated protein family member 3)
- fbxo45 (F-box protein 45)
- c1ql1l2 (complement component 1, q subcomponent-like 1-like 2)
- cadm1a (cell adhesion molecule 1a)
- mxa (myxovirus (influenza) resistance A)
- mxg (myxovirus (influenza virus) resistance G)
- map1sb (microtubule-associated protein 1Sb)
- ncanb (neurocan b)
- dmd (dystrophin)
- slc5a7b
- kidins220b (kinase D interacting substrate 220b)
- adora3a.1 (adenosine A3 receptor a.1)
- syt7a (synaptotagmin VIIa)
- cntnap5b (contactin associated protein family member 5b)
- hapln4 (hyaluronan and proteoglycan link protein 4)
- acana (aggrecan a)
- tiam2b (TIAM Rac1 associated GEF 2b)
- si:dkeyp-110c7.4 (si:dkeyp-110c7.4)
- tiam1b (TIAM Rac1 associated GEF 1b)
- chrm4a (cholinergic receptor, muscarinic 4a)
- cntnap1 (contactin associated protein 1)
- kidins220a (kinase D interacting substrate 220a)
- adora3a.2 (adenosine A3 receptor a.2)
- hapln1b (hyaluronan and proteoglycan link protein 1b)
- cntnap5l (contactin associated protein family member 5 like)
- c1ql4a (complement C1q like 4a)

Genes annotated directly: is active in, IBA | located in, IEA (12):
- dtnbb (dystrobrevin, beta b)
- si:ch211-236d3.4 (si:ch211-236d3.4)
- ptprn2 (protein tyrosine phosphatase receptor type N2)
- dnm1b (dynamin 1b)
- cyfip1 (cytoplasmic FMR1 interacting protein 1)
- sdk2b (sidekick cell adhesion molecule 2b)
- sdk1a (sidekick cell adhesion molecule 1a)
- nlgn3b (neuroligin 3b)
- ptprna (protein tyrosine phosphatase receptor type Na)
- ptprnb (protein tyrosine phosphatase receptor type Nb)
- camkvb (CaM kinase like vesicle associated b)
- nlgn3a (neuroligin 3a)

Identifier: GO:0045202
Synonyms: synaptic junction
Parent terms: is a cell junction
Child terms with annotated genes: neuromuscular junction (8); excitatory synapse (4); inhibitory synapse (1); synaptic membrane (216); glycinergic synapse (3); presynapse (208); postsynapse (300); glutamatergic synapse (53); cholinergic synapse (2); GABA-ergic synapse (17); neuron to neuron synapse (142)
